GO term: negative regulation of intrinsic apoptotic signaling pathway in response to DNA damage by p53 class mediator
Species: Xenopus laevis
Database: Gene Ontology annotations
Description: Any process that stops, prevents or reduces the frequency, rate or extent of intrinsic apoptotic signaling pathway in response to DNA damage by p53 class mediator.
Identifier: GO:1902166
Synonyms: down regulation of intrinsic apoptotic signaling pathway in response to DNA damage by p53 class mediator; down-regulation of intrinsic apoptotic signaling pathway in response to DNA damage by p53 class mediator; downregulation of intrinsic apoptotic signaling pathway in response to DNA damage by p53 class mediator
Parent terms: is a regulation of intrinsic apoptotic signaling pathway in response to DNA damage by p53 class mediator; is a negative regulation of intrinsic apoptotic signaling pathway in response to DNA damage; is a negative regulation of intrinsic apoptotic signaling pathway by p53 class mediator
Regulates: negatively regulates intrinsic apoptotic signaling pathway in response to DNA damage by p53 class mediator
Aspect: biological process
Evidence codes: ISS sequence or structural similarity

Genes annotated directly (2):
- triap1.S (TP53 regulated inhibitor of apoptosis 1 S homeolog): acts upstream of or within, ISS
- triap1.L (TP53 regulated inhibitor of apoptosis 1 L homeolog): acts upstream of or within, ISS
